# phospholipase activator activity

Organism: Homo sapiens
Source: Harmonizome dataset GO Molecular Function Annotations
Set type: molecular function
Association: gene-molecular function associations from curated gene annotations
Measurement: association by literature curation

Increases the activity of a phospholipase, an enzyme that catalyzes of the hydrolysis of a glycerophospholipid. (Gene Ontology, GO_0016004)

Genes (9):
- NSMAF (neutral sphingomyelinase activation associated factor)
- CCL5 (C-C motif chemokine ligand 5)
- STX4 (syntaxin 4)
- CCL8 (C-C motif chemokine ligand 8)
- PLAA (phospholipase A2 activating protein)
- GM2A (ganglioside GM2 activator)
- APOC2 (apolipoprotein C2)
- PDPK1 (3-phosphoinositide dependent protein kinase 1)
- CCL3 (C-C motif chemokine ligand 3)

Link: http://amigo.geneontology.org/amigo/term/GO:0016004
